GOBP_NEUTROPHIL_MEDIATED_KILLING_OF_SYMBIONT_CELL
Homo sapiens, MSigDB 2026.2.Hs, GO biological process

neutrophil-mediated killing of symbiont cell

Exact source: GO:0070943

Members (9):
- ARG1 (arginase 1)
- AZU1 (azurocidin 1)
- CTSG (cathepsin G)
- DAO (D-amino acid oxidase)
- ELANE (elastase, neutrophil expressed)
- F2 (coagulation factor II, thrombin)
- MPO (myeloperoxidase)
- PCYOX1L (prenylcysteine oxidase 1 like)
- TREM1 (triggering receptor expressed on myeloid cells 1)
